Organism: Homo sapiens
Source: Enrichr library UK Biobank GWAS v1
Set type: genes mapped to variants associated with a trait
Resource: https://www.ukbiobank.ac.uk/tag/gwas/

Genes (9):
- DCUN1D4 (defective in cullin neddylation 1 domain containing 4)
- FNDC1 (fibronectin type III domain containing 1)
- FTCDNL1 (formiminotransferase cyclodeaminase N-terminal like)
- NR3C2 (nuclear receptor subfamily 3 group C member 2)
- NRSN1 (neurensin 1)
- OCIAD2 (OCIA domain containing 2)
- PIK3C3 (phosphatidylinositol 3-kinase catalytic subunit type 3)
- SMURF2 (SMAD specific E3 ubiquitin protein ligase 2)
- XRCC4 (X-ray repair cross complementing 4)

Gene list: ICD10 other orthopaedic follow-up care Z47
